Gene set: PMC11328671-jitc-12-4-s003.pdf-151-IKZF4_IKZF4
Species: Homo sapiens
Database: Harmonizome dataset Rummagene Transcription Factor Associations 2026
Study: PMC11328671
Set type: transcription factor
Association: gene-transcription factor associations from automated text-mining of biomedical literature
Measurement: association by text-mining

Genes (53):
- IKZF5 (IKAROS family zinc finger 5)
- IL10 (interleukin 10)
- IL10RA (interleukin 10 receptor subunit alpha)
- IL10RB (interleukin 10 receptor subunit beta)
- IL11 (interleukin 11)
- IL11RA (interleukin 11 receptor subunit alpha)
- IL12A (interleukin 12A)
- IL12B (interleukin 12B)
- IL12RB1 (interleukin 12 receptor subunit beta 1)
- IL12RB2 (interleukin 12 receptor subunit beta 2)
- IL13 (interleukin 13)
- IL13RA1 (interleukin 13 receptor subunit alpha 1)
- IL13RA2 (interleukin 13 receptor subunit alpha 2)
- IL15 (interleukin 15)
- IL15RA (interleukin 15 receptor subunit alpha)
- IL16 (interleukin 16)
- IL17A (interleukin 17A)
- IL17B (interleukin 17B)
- IL17C (interleukin 17C)
- IL17D (interleukin 17D)
- IL17F (interleukin 17F)
- IL17RA (interleukin 17 receptor A)
- IL17RB (interleukin 17 receptor B)
- IL17RC (interleukin 17 receptor C)
- IL17RD (interleukin 17 receptor D)
- IL17RE (interleukin 17 receptor E)
- IL17REL (interleukin 17 receptor E like)
- IL18 (interleukin 18)
- IL18BP (interleukin 18 binding protein)
- IL18R1 (interleukin 18 receptor 1)
- IL18RAP (interleukin 18 receptor accessory protein)
- IL19 (interleukin 19)
- IL1A (interleukin 1 alpha)
- IL1B (interleukin 1 beta)
- IL1R1 (interleukin 1 receptor type 1)
- IL1R2 (interleukin 1 receptor type 2)
- IL1RAP (interleukin 1 receptor accessory protein)
- IL1RAPL1 (interleukin 1 receptor accessory protein like 1)
- IL1RAPL2 (interleukin 1 receptor accessory protein like 2)
- IL1RN (interleukin 1 receptor antagonist)
- IL2 (interleukin 2)
- IL20 (interleukin 20)
- IL20RA (interleukin 20 receptor subunit alpha)
- IL20RB (interleukin 20 receptor subunit beta)
- IL21 (interleukin 21)
- IL21R (interleukin 21 receptor)
- IL22 (interleukin 22)
- IL22RA1 (interleukin 22 receptor subunit alpha 1)
- IL22RA2 (interleukin 22 receptor subunit alpha 2)
- IL23A (interleukin 23 subunit alpha)
- IL33R (interleukin 33 receptor)
- IL36R (interleukin 36 receptor)
- IL38 (interleukin 38)
